Organism: Homo sapiens
Source: Harmonizome dataset GO Biological Process Annotations 2015
Set type: biological process

Genes (14):
- ACTR3C (actin related protein 3C)
- ARPC3 (actin related protein 2/3 complex subunit 3)
- ARPC1B (actin related protein 2/3 complex subunit 1B)
- ARPC5L (actin related protein 2/3 complex subunit 5 like)
- ARPC1A (actin related protein 2/3 complex subunit 1A)
- TRIM27 (tripartite motif containing 27)
- IQGAP2 (IQ motif containing GTPase activating protein 2)
- JMY (junction mediating and regulatory protein, p53 cofactor)
- WASHC1 (WASH complex subunit 1)
- ARPC5 (actin related protein 2/3 complex subunit 5)
- ARPC2 (actin related protein 2/3 complex subunit 2)
- ACTR3 (actin related protein 3)
- ACTR3B (actin related protein 3B)
- ACTR2 (actin related protein 2)

Gene list: arp2/3 complex-mediated actin nucleation
The actin nucleation process in which actin monomers combine to form a new branch on the side of an existing actin filament; mediated by the Arp2/3 protein complex and its interaction with other proteins. (Gene Ontology, GO_0034314)
Link: http://amigo.geneontology.org/amigo/term/GO:0034314
